coracoid
Danio rerio, ZFIN single-gene phenotypes, by affected structure or process

Endochondral bone that articulates dorsally with the scapula and with the mesocoracoid when the latter is present, posteriorly with the lower two or three proximal radials and antero-ventrally with the cleithrum.  The coracoid develops from the scapulo-coracoid cartilage. The coracoid is paired.

Identifier: ZFA:0000332
Synonyms: coracoids
Parent terms: is a endochondral bone; part of pectoral girdle
Aspect: zebrafish anatomy

Genes whose perturbation gives this phenotype (1):
- sox9a (SRY-box transcription factor 9a): (absent) sox9a<tw37/tw37> ZDB-PUB-970210-30
